# RL

Organism: Homo sapiens
Source: Harmonizome dataset CCLE Cell Line Gene Mutation Profiles
Set type: cell line
Association: gene-cell line associations by mutation of gene in cell line
Measurement: gene mutation by hybrid capture sequencing

Genes (102):
ACKR3, ADAM17, ADAM18, ADAM28, AFF1, AKAP12, AKAP9, ALPK2, ATP13A5, BMP4, BTG1, BUB1B, CACNB2, CDH2, CDK11B, CEP43, CLTCL1, CYP1A2, DLC1, DPYD, DYRK1A, EDN1, EIF2AK4, EP300, ERC1,
ETV1, FBN1, FGFR3, FLI1, FMN2, FN1, FRK, GCNT2, GLI2, GRIA3, GUCY2C, HIF1A, HNF1A, ILK, INPP4B, ITGB6, ITPR2, JARID2, KLK7, KMT2C, MAF, MAML3, MAP3K1, MAP3K14, MAP3K5,
MAPKAPK3, MCF2, MEF2A, MSN, MYO18B, MYT1, N4BP2, NCAM1, NCOA3, NEK3, NEK5, NPR1, NR1H2, NUAK1, OBSCN, PARP9, PAX3, PCM1, PDGFRA, PEX5L, PGR, PHIP, PIK3C2G, PRKAA2, PRKCB,
PRKDC, PTEN, PTPRD, RAPGEF2, RECQL4, RHPN2, RPL22, RPN1, RYK, SACS, SRPK3, STK31, TEC, TGFBR2, TGS1, TLK1, TMEM123, TNRC6B, TP53, TP63, TRIM33, TRRAP, TTN, TXK, UNC13C,
VEGFC, WNK1
